# WP441 Matrix Metalloproteinases

Organism: Mus musculus
Source: miEAA, miRWalk Pathways mature

microRNAs (25):
- mmu-let-7b-5p
- mmu-miR-124-3p
- mmu-miR-125b-5p
- mmu-mir-132
- mmu-miR-132-3p
- mmu-miR-136-5p
- mmu-miR-149-5p
- mmu-miR-181a-5p
- mmu-miR-181b-5p
- mmu-miR-204-5p
- mmu-miR-206-3p
- mmu-miR-212-3p
- mmu-miR-24-3p
- mmu-miR-26a-5p
- mmu-miR-298-5p
- mmu-miR-29b-3p
- mmu-miR-29c-3p
- mmu-miR-320-3p
- mmu-miR-324-3p
- mmu-miR-340-5p
- mmu-miR-351-5p
- mmu-miR-425-5p
- mmu-mir-483
- mmu-miR-7b-5p
- mmu-miR-9-5p
